# GOBP_L_FUCOSE_METABOLIC_PROCESS

Organism: Homo sapiens
Source: MSigDB 2026.2.Hs, GO biological process

L-fucose metabolic process

Members (10):
FUT1 FUT2 FUT4 FUT5 FUT6 FUT7 FUT8 FUT9 HSD17B14 POFUT3

Exact source: GO:0042354
